# LMBR1L

Organism: Homo sapiens
Source: miEAA, miRTarBase mature

microRNAs (77):
- hsa-miR-10a-5p
- hsa-miR-125a-3p
- hsa-miR-1827
- hsa-miR-1910-3p
- hsa-miR-30a-5p
- hsa-miR-30b-5p
- hsa-miR-30c-5p
- hsa-miR-30d-5p
- hsa-miR-30e-5p
- hsa-miR-3122
- hsa-miR-3127-3p
- hsa-miR-3136-3p
- hsa-miR-3148
- hsa-miR-3194-3p
- hsa-miR-3675-5p
- hsa-miR-3688-3p
- hsa-miR-3692-5p
- hsa-miR-3913-5p
- hsa-miR-3934-5p
- hsa-miR-4316
- hsa-miR-4450
- hsa-miR-4489
- hsa-miR-450a-1-3p
- hsa-miR-450b-3p
- hsa-miR-4519
- hsa-miR-454-5p
- hsa-miR-4640-5p
- hsa-miR-4713-3p
- hsa-miR-4717-5p
- hsa-miR-4722-5p
- hsa-miR-4726-5p
- hsa-miR-4731-5p
- hsa-miR-4772-5p
- hsa-miR-4773
- hsa-miR-4786-3p
- hsa-miR-5008-5p
- hsa-miR-5089-5p
- hsa-miR-511-3p
- hsa-miR-5193
- hsa-miR-548e-5p
- hsa-miR-5589-5p
- hsa-miR-589-3p
- hsa-miR-6071
- hsa-miR-6085
- hsa-miR-6089
- hsa-miR-6124
- hsa-miR-6165
- hsa-miR-638
- hsa-miR-6508-3p
- hsa-miR-6511a-5p
- hsa-miR-6513-5p
- hsa-miR-660-3p
- hsa-miR-6728-3p
- hsa-miR-6728-5p
- hsa-miR-6749-3p
- hsa-miR-6756-3p
- hsa-miR-6760-5p
- hsa-miR-6791-3p
- hsa-miR-6798-5p
- hsa-miR-6809-5p
- hsa-miR-6813-5p
- hsa-miR-6829-3p
- hsa-miR-6830-3p
- hsa-miR-6843-3p
- hsa-miR-6848-3p
- hsa-miR-6857-5p
- hsa-miR-6883-3p
- hsa-miR-6890-5p
- hsa-miR-7109-3p
- hsa-miR-7155-3p
- hsa-miR-764
- hsa-miR-769-3p
- hsa-miR-7843-3p
- hsa-miR-887-5p
- hsa-miR-92a-3p
- hsa-miR-93-3p
- hsa-miR-942-3p
